Organism: Canis lupus familiaris
Source: Gene Ontology annotations
Aspect: biological process
Evidence codes: IEA electronic annotation

Genes annotated directly (1):
- SLC15A1 (solute carrier family 15 member 1): involved in, IEA

Further genes annotated to more specific terms (6):
MGST1, SLC25A40, ABCC1, GJA1, ABCC5, NHERF1

GO term: tripeptide transport
The directed movement of a tripeptide, a compound containing three amino acids linked together by peptide bonds, into, out of or within a cell, or between cells, by means of some agent such as a transporter or pore.
Identifier: GO:0042939
Parent terms: is a oligopeptide transport
Child terms with annotated genes: glutathione transport (6); tripeptide transmembrane transport (4)
